# Kidney-L3-Non-classical Monocyte

Organism: Homo sapiens
Source: Enrichr library Azimuth 2023
Set type: marker genes of a cell type
Resource: https://azimuth.hubmapconsortium.org/

Genes (9):
IRAK3, DOCK2, ZEB2, AOAH, TBXAS1, ITGAL, MYO1F, SMAP2, ADGRE2
